PHB2 (prohibitin 2)
Homo sapiens, RegNetwork

Targets (12):
PTMA MEF2A MYOD1 HDAC2 AKT1 HDAC1 HDAC3 ARNT HDAC5 UPF2 ESR1 BTG2
